Organism: Caenorhabditis elegans
Source: Gene Ontology annotations
Aspect: cellular component
Evidence codes: IEA electronic annotation

Genes annotated directly (1):
- metl-1 (tRNA (guanine-N(7)-)-methyltransferase): part of, IEA

GO term: tRNA (m7G46) methyltransferase complex
A protein complex involved in the catalysis of the formation of the modified nucleotide 7-methylguanine (at position 46 in certain tRNAs, such as tRNA(phe) and tRNA(met). In yeast, it is a heterotetramer of two subunits, Trm8 (catalytic) and Trm82 (WD repeat).
Identifier: GO:0106143
Synonyms: Trm8-Trm82 complex; tRNA (m7G46) methyltransferase; tRNA m7G methylation complex
Parent terms: is a tRNA methyltransferase complex
